Organism: Homo sapiens
Source: TransmiR v3, ChIP-seq

Level 1: binding at a predicted promoter (247):
hsa-mir-101-1, hsa-mir-10392, hsa-mir-10394, hsa-mir-10396a, hsa-mir-10397, hsa-mir-10398, hsa-mir-10399, hsa-mir-10400, hsa-mir-10401, hsa-mir-105-1, hsa-mir-105-2, hsa-mir-10523, hsa-mir-10525, hsa-mir-11401, hsa-mir-1179, hsa-mir-1184-1, hsa-mir-12114, hsa-mir-12119, hsa-mir-12121, hsa-mir-12122, hsa-mir-12126, hsa-mir-12127, hsa-mir-12128, hsa-mir-12132, hsa-mir-12133,
hsa-mir-12135, hsa-mir-12136, hsa-mir-1225, hsa-mir-1228, hsa-mir-1234, hsa-mir-1250, hsa-mir-1252, hsa-mir-1255a, hsa-mir-1258, hsa-mir-1271, hsa-mir-1284, hsa-mir-1285-2, hsa-mir-129-2, hsa-mir-1302-10, hsa-mir-1302-3, hsa-mir-132, hsa-mir-141, hsa-mir-146b, hsa-mir-1470, hsa-mir-1538, hsa-mir-181a-2, hsa-mir-181b-2, hsa-mir-181c, hsa-mir-181d, hsa-mir-1843,
hsa-mir-197, hsa-mir-200c, hsa-mir-203b, hsa-mir-2052, hsa-mir-2116, hsa-mir-212, hsa-mir-22, hsa-mir-23a, hsa-mir-23b, hsa-mir-23c, hsa-mir-24-1, hsa-mir-24-2, hsa-mir-26a-1, hsa-mir-27a, hsa-mir-27b, hsa-mir-3065, hsa-mir-30a, hsa-mir-3122, hsa-mir-3134, hsa-mir-3155a, hsa-mir-3159, hsa-mir-3178, hsa-mir-3180-1, hsa-mir-3180-2, hsa-mir-3180-3,
hsa-mir-3180-4, hsa-mir-3180-5, hsa-mir-3188, hsa-mir-3190, hsa-mir-3193, hsa-mir-3195, hsa-mir-3196, hsa-mir-3198-2, hsa-mir-320b-1, hsa-mir-320e, hsa-mir-338, hsa-mir-339, hsa-mir-33b, hsa-mir-342, hsa-mir-3529, hsa-mir-3619, hsa-mir-3621, hsa-mir-3648-1, hsa-mir-3648-2, hsa-mir-3649, hsa-mir-3650, hsa-mir-3661, hsa-mir-3664, hsa-mir-3666, hsa-mir-3671,
hsa-mir-3678, hsa-mir-3688-2, hsa-mir-378h, hsa-mir-3913-1, hsa-mir-3913-2, hsa-mir-3919, hsa-mir-3927, hsa-mir-3928, hsa-mir-3941, hsa-mir-4256, hsa-mir-4280, hsa-mir-4284, hsa-mir-4314, hsa-mir-4323, hsa-mir-4325, hsa-mir-4326, hsa-mir-4418, hsa-mir-4435-2, hsa-mir-4472-2, hsa-mir-4477a, hsa-mir-4488, hsa-mir-4492, hsa-mir-4505, hsa-mir-4513, hsa-mir-4514,
hsa-mir-4515, hsa-mir-4516, hsa-mir-4520-2, hsa-mir-4522, hsa-mir-4530, hsa-mir-4638, hsa-mir-4645, hsa-mir-4648, hsa-mir-4658, hsa-mir-4660, hsa-mir-4665, hsa-mir-4666a, hsa-mir-4672, hsa-mir-4674, hsa-mir-4692, hsa-mir-4708, hsa-mir-4710, hsa-mir-4716, hsa-mir-4729, hsa-mir-4734, hsa-mir-4737, hsa-mir-4746, hsa-mir-4754, hsa-mir-4757, hsa-mir-4762,
hsa-mir-4784, hsa-mir-4785, hsa-mir-4793, hsa-mir-4802, hsa-mir-491, hsa-mir-4999, hsa-mir-5002, hsa-mir-5003, hsa-mir-5087, hsa-mir-5188, hsa-mir-5194, hsa-mir-548aa-2, hsa-mir-548v, hsa-mir-551a, hsa-mir-552, hsa-mir-5584, hsa-mir-563, hsa-mir-568, hsa-mir-5684, hsa-mir-5690, hsa-mir-5692c-2, hsa-mir-5693, hsa-mir-5696, hsa-mir-5699, hsa-mir-570,
hsa-mir-5700, hsa-mir-5704, hsa-mir-5705, hsa-mir-5707, hsa-mir-5787, hsa-mir-579, hsa-mir-582, hsa-mir-596, hsa-mir-604, hsa-mir-6076, hsa-mir-608, hsa-mir-6081, hsa-mir-6083, hsa-mir-6089-1, hsa-mir-6090, hsa-mir-6129, hsa-mir-615, hsa-mir-623, hsa-mir-629, hsa-mir-639, hsa-mir-642a, hsa-mir-642b, hsa-mir-6501, hsa-mir-6510, hsa-mir-6511a-2,
hsa-mir-6516, hsa-mir-6529, hsa-mir-657, hsa-mir-661, hsa-mir-670, hsa-mir-6724-1, hsa-mir-6724-3, hsa-mir-6736, hsa-mir-6738, hsa-mir-6753, hsa-mir-6756, hsa-mir-6757, hsa-mir-6764, hsa-mir-6770-2, hsa-mir-6772, hsa-mir-6777, hsa-mir-6782, hsa-mir-6787, hsa-mir-6796, hsa-mir-6809, hsa-mir-6835, hsa-mir-6859-2, hsa-mir-6860, hsa-mir-6863, hsa-mir-6871,
hsa-mir-6875, hsa-mir-6883, hsa-mir-6886, hsa-mir-7-2, hsa-mir-711, hsa-mir-7112, hsa-mir-718, hsa-mir-767, hsa-mir-7703, hsa-mir-8057, hsa-mir-8059, hsa-mir-8066, hsa-mir-8070, hsa-mir-8076, hsa-mir-9-3, hsa-mir-92b, hsa-mir-938, hsa-mir-9898, hsa-mir-9902-1, hsa-mir-9902-2, hsa-mir-9903, hsa-mir-9986

Level 2: binding at a promoter supported by high-throughput data (503):
hsa-mir-4765, hsa-mir-3607, hsa-mir-3662, hsa-mir-4470, hsa-mir-4653, hsa-mir-3960, hsa-mir-4756, hsa-mir-1238, hsa-mir-4651, hsa-mir-185, hsa-mir-4721, hsa-mir-4763, hsa-mir-106b, hsa-mir-5687, hsa-mir-613, hsa-mir-619, hsa-mir-6775, hsa-mir-4745, hsa-mir-7106, hsa-mir-4636, hsa-let-7b, hsa-mir-26b, hsa-mir-4722, hsa-mir-607, hsa-mir-4706,
hsa-mir-3605, hsa-mir-3116-1, hsa-mir-941-2, hsa-mir-224, hsa-mir-19a, hsa-mir-548l, hsa-mir-593, hsa-mir-601, hsa-mir-3618, hsa-mir-2861, hsa-let-7d, hsa-mir-1287, hsa-mir-635, hsa-mir-3189, hsa-mir-6867, hsa-mir-4646, hsa-mir-3133, hsa-mir-769, hsa-mir-191, hsa-mir-30d, hsa-mir-6876, hsa-mir-6732, hsa-mir-6769a, hsa-mir-624, hsa-mir-574,
hsa-mir-449b, hsa-mir-16-2, hsa-mir-193a, hsa-mir-7856, hsa-mir-3691, hsa-mir-548j, hsa-mir-4512, hsa-mir-6837, hsa-mir-676, hsa-mir-7161, hsa-mir-194-2, hsa-mir-3658, hsa-mir-182, hsa-mir-6504, hsa-mir-6719, hsa-mir-612, hsa-mir-638, hsa-mir-4713, hsa-mir-584, hsa-mir-4296, hsa-mir-4782, hsa-mir-5692b, hsa-mir-6877, hsa-mir-1343, hsa-mir-6754,
hsa-mir-92a-1, hsa-mir-6780a, hsa-mir-1293, hsa-mir-1304, hsa-mir-4725, hsa-mir-6855, hsa-mir-15b, hsa-let-7f-1, hsa-mir-4306, hsa-mir-18a, hsa-mir-149, hsa-mir-4748, hsa-mir-4664, hsa-mir-4688, hsa-mir-20a, hsa-mir-4654, hsa-mir-4449, hsa-mir-6762, hsa-mir-7114, hsa-mir-148b, hsa-mir-4523, hsa-mir-4448, hsa-mir-1183, hsa-mir-3680-2, hsa-mir-4310,
hsa-mir-4641, hsa-mir-1322, hsa-mir-1227, hsa-mir-4774, hsa-mir-548an, hsa-mir-548aw, hsa-mir-586, hsa-mir-6741, hsa-mir-1285-1, hsa-mir-4485, hsa-mir-6755, hsa-mir-6827, hsa-mir-621, hsa-mir-1292, hsa-mir-6845, hsa-mir-4766, hsa-mir-6791, hsa-mir-8072, hsa-mir-340, hsa-mir-1203, hsa-mir-320b-2, hsa-mir-6729, hsa-mir-3916, hsa-mir-588, hsa-mir-4723,
hsa-mir-5047, hsa-mir-3680-1, hsa-mir-4728, hsa-mir-6846, hsa-mir-6830, hsa-mir-6748, hsa-mir-3917, hsa-mir-554, hsa-mir-3163, hsa-mir-4727, hsa-mir-6892, hsa-mir-4263, hsa-mir-3912, hsa-mir-6859-3, hsa-mir-3202-1, hsa-mir-6816, hsa-mir-6818, hsa-mir-585, hsa-mir-4258, hsa-mir-192, hsa-mir-4506, hsa-mir-210, hsa-mir-6832, hsa-mir-4519, hsa-mir-877,
hsa-mir-5695, hsa-mir-8055, hsa-mir-3128, hsa-mir-6819, hsa-mir-101-2, hsa-mir-6801, hsa-mir-6893, hsa-mir-135b, hsa-mir-324, hsa-mir-548ar, hsa-mir-616, hsa-mir-5090, hsa-mir-936, hsa-mir-454, hsa-mir-6823, hsa-mir-1913, hsa-mir-30b, hsa-mir-6746, hsa-mir-452, hsa-mir-4744, hsa-mir-4308, hsa-mir-151a, hsa-mir-8064, hsa-mir-548o-2, hsa-mir-6515,
hsa-mir-6761, hsa-mir-550a-2, hsa-mir-940, hsa-mir-6793, hsa-mir-5587, hsa-mir-1302-4, hsa-mir-4669, hsa-mir-3173, hsa-mir-5088, hsa-mir-2110, hsa-mir-1278, hsa-mir-4640, hsa-mir-3926-1, hsa-mir-3181, hsa-mir-761, hsa-mir-3653, hsa-mir-21, hsa-mir-3162, hsa-mir-2278, hsa-mir-326, hsa-mir-6773, hsa-mir-1306, hsa-mir-941-3, hsa-mir-8075, hsa-mir-4438,
hsa-mir-6882, hsa-mir-6079, hsa-mir-6727, hsa-mir-6797, hsa-mir-6854, hsa-mir-5682, hsa-mir-4726, hsa-mir-548s, hsa-mir-3646, hsa-mir-5706, hsa-mir-6889, hsa-mir-6850, hsa-mir-4525, hsa-mir-4511, hsa-mir-3179-4, hsa-mir-6776, hsa-mir-922, hsa-mir-566, hsa-mir-6723, hsa-mir-6514, hsa-mir-2276, hsa-mir-4690, hsa-mir-1303, hsa-mir-595, hsa-mir-6766,
hsa-mir-4753, hsa-mir-4724, hsa-mir-6842, hsa-mir-4452, hsa-mir-6804, hsa-mir-1825, hsa-mir-6857, hsa-mir-3684, hsa-mir-3620, hsa-mir-6737, hsa-mir-1236, hsa-mir-200b, hsa-mir-3121, hsa-mir-4453, hsa-mir-7111, hsa-mir-33a, hsa-mir-555, hsa-mir-3164, hsa-mir-484, hsa-mir-6786, hsa-mir-6836, hsa-mir-6849, hsa-mir-218-2, hsa-mir-3944, hsa-mir-4673,
hsa-mir-1290, hsa-mir-5585, hsa-mir-183, hsa-mir-6840, hsa-mir-643, hsa-mir-647, hsa-mir-4781, hsa-mir-6084, hsa-mir-4714, hsa-mir-365b, hsa-mir-148a, hsa-mir-103a-1, hsa-mir-630, hsa-mir-6831, hsa-mir-4761, hsa-mir-378d-2, hsa-mir-8086, hsa-mir-1229, hsa-mir-6851, hsa-mir-7854, hsa-mir-3973, hsa-mir-6792, hsa-mir-2467, hsa-mir-1286, hsa-mir-632,
hsa-mir-4750, hsa-mir-4668, hsa-mir-3177, hsa-mir-590, hsa-mir-203a, hsa-mir-576, hsa-mir-3179-1, hsa-mir-1276, hsa-mir-921, hsa-mir-6868, hsa-mir-934, hsa-mir-4659a, hsa-mir-153-2, hsa-mir-1281, hsa-mir-2909, hsa-mir-7150, hsa-mir-4441, hsa-mir-6750, hsa-mir-4633, hsa-mir-301a, hsa-let-7f-2, hsa-mir-6749, hsa-mir-3157, hsa-mir-6789, hsa-mir-3115,
hsa-mir-4796, hsa-mir-5187, hsa-mir-4458, hsa-mir-17, hsa-mir-559, hsa-mir-6125, hsa-mir-6739, hsa-mir-5189, hsa-mir-591, hsa-mir-548d-1, hsa-mir-6858, hsa-mir-6852, hsa-mir-6853, hsa-mir-939, hsa-mir-6810, hsa-mir-3127, hsa-mir-3138, hsa-mir-30e, hsa-mir-4499, hsa-mir-6752, hsa-mir-4635, hsa-mir-1255b-2, hsa-mir-30c-1, hsa-mir-941-1, hsa-mir-8085,
hsa-mir-4685, hsa-mir-6866, hsa-mir-6770-1, hsa-mir-3199-2, hsa-mir-941-5, hsa-mir-7109, hsa-mir-6785, hsa-mir-96, hsa-mir-942, hsa-mir-4655, hsa-mir-6734, hsa-mir-6780b, hsa-mir-5697, hsa-mir-26a-2, hsa-mir-3150a, hsa-mir-320a, hsa-mir-1910, hsa-mir-3611, hsa-mir-6513, hsa-mir-4436b-1, hsa-mir-4741, hsa-mir-598, hsa-mir-548al, hsa-mir-614, hsa-mir-7705,
hsa-mir-941-4, hsa-mir-200a, hsa-mir-4730, hsa-mir-4467, hsa-mir-567, hsa-mir-6511a-1, hsa-mir-186, hsa-mir-8077, hsa-mir-3192, hsa-let-7a-3, hsa-mir-6763, hsa-mir-7107, hsa-mir-6829, hsa-mir-1253, hsa-mir-6747, hsa-mir-641, hsa-mir-1289-1, hsa-mir-943, hsa-mir-505, hsa-let-7g, hsa-mir-6884, hsa-mir-3940, hsa-mir-5000, hsa-mir-4647, hsa-mir-98,
hsa-mir-6759, hsa-mir-499a, hsa-mir-937, hsa-mir-933, hsa-mir-6511b-2, hsa-mir-6821, hsa-mir-6856, hsa-mir-3137, hsa-mir-378j, hsa-mir-6825, hsa-mir-1237, hsa-mir-548k, hsa-mir-6814, hsa-mir-1291, hsa-mir-7706, hsa-mir-6506, hsa-mir-548c, hsa-mir-6779, hsa-mir-4731, hsa-mir-3146, hsa-mir-4775, hsa-mir-6726, hsa-mir-4695, hsa-mir-4517, hsa-mir-5008,
hsa-mir-4663, hsa-mir-5096, hsa-mir-95, hsa-mir-3139, hsa-mir-6743, hsa-mir-550a-1, hsa-mir-3909, hsa-mir-548e, hsa-mir-636, hsa-mir-7976, hsa-mir-4779, hsa-mir-6838, hsa-mir-548ac, hsa-let-7a-1, hsa-mir-4720, hsa-mir-4751, hsa-mir-4797, hsa-mir-6811, hsa-mir-449c, hsa-mir-6798, hsa-mir-1268b, hsa-mir-6887, hsa-mir-32, hsa-mir-1915, hsa-mir-4687,
hsa-mir-548aq, hsa-mir-5009, hsa-let-7i, hsa-mir-640, hsa-mir-7-1, hsa-mir-3656, hsa-mir-6806, hsa-mir-3610, hsa-mir-664b, hsa-mir-3176, hsa-mir-3939, hsa-mir-4260, hsa-mir-25, hsa-mir-1248, hsa-mir-19b-1, hsa-mir-3677, hsa-mir-5001, hsa-mir-5094, hsa-mir-2117, hsa-mir-3615, hsa-mir-1180, hsa-mir-4709, hsa-mir-4642, hsa-mir-4755, hsa-mir-609,
hsa-mir-1273d, hsa-mir-93, hsa-mir-1914, hsa-mir-6844, hsa-mir-429, hsa-mir-3140, hsa-mir-4749, hsa-mir-6872, hsa-mir-6511b-1, hsa-mir-6751, hsa-mir-4440, hsa-mir-4743, hsa-mir-4657, hsa-mir-449a, hsa-mir-3652, hsa-mir-375, hsa-mir-425, hsa-mir-190a, hsa-mir-6861, hsa-mir-1539, hsa-mir-3165, hsa-mir-589, hsa-mir-3064, hsa-mir-648, hsa-mir-4259,
hsa-mir-6728, hsa-mir-6770-3, hsa-mir-31, hsa-mir-6124, hsa-mir-3191, hsa-mir-3170, hsa-mir-5582, hsa-mir-4676, hsa-mir-6803, hsa-mir-4504, hsa-mir-3614, hsa-mir-556, hsa-mir-330, hsa-mir-3153, hsa-mir-765, hsa-mir-3132, hsa-mir-548n, hsa-mir-6802, hsa-mir-6509, hsa-mir-6848, hsa-mir-558, hsa-mir-6767, hsa-mir-4457, hsa-mir-6807, hsa-mir-4498,
hsa-mir-1302-11, hsa-mir-6799, hsa-mir-4444-1

Transcription factor: KLF5 (KLF transcription factor 5)
